Organism: Xenopus laevis
Source: Gene Ontology annotations
Aspect: molecular function
Evidence codes: IEA electronic annotation

Genes annotated directly (3):
- ccr2.L: enables, IEA
- ccr7.L: enables, IEA
- ccr7.S: enables, IEA

GO term: C-C chemokine receptor activity
Combining with a C-C chemokine and transmitting the signal from one side of the membrane to the other to initiate a change in cell activity. C-C chemokines do not have an amino acid between the first two cysteines of the characteristic four-cysteine motif.
Identifier: GO:0016493
Parent terms: is a chemokine receptor activity
